venous blood vessel morphogenesis
Sus scrofa, Gene Ontology annotations

The process in which the anatomical structures of venous blood vessels are generated and organized. Veins are blood vessels that transport blood from the body and its organs to the heart.

Identifier: GO:0048845
Synonyms: venous morphogenesis
Parent terms: is a blood vessel morphogenesis; part of venous blood vessel development
Child terms with annotated genes: coronary vein morphogenesis (1); pulmonary vein morphogenesis (1)
Aspect: biological process
Evidence codes: IEA electronic annotation

Genes annotated directly (3):
- CHRD (chordin): involved in, IEA
- ENG (endoglin): involved in, IEA
- PROX1 (prospero homeobox 1): involved in, IEA

Further genes annotated to more specific terms (2):
- NOTCH1 (notch receptor 1)
- TBX20 (T-box transcription factor 20)
